Organism: Saccharomyces cerevisiae S288C
Source: Saccharomyces Genome Database phenotype annotations

Genes whose perturbation gives this phenotype (79):
- ADE1 (phosphoribosylaminoimidazolesuccinocarboxamide synthase): null, homozygous diploid PMID:20675578
- ADE6 (phosphoribosylformylglycinamidine synthase): null, homozygous diploid PMID:20675578
- ADE8 (phosphoribosylglycinamide formyltransferase): null, homozygous diploid PMID:20675578
- ARO1 (pentafunctional protein ARO1p): null, homozygous diploid PMID:20675578
- ARO2 (bifunctional chorismate synthase/riboflavin reductase): null, homozygous diploid PMID:20675578
- ASC1 (40S ribosomal protein RACK1 ASC1): null, homozygous diploid PMID:20675578
- BAP2 (branched-chain amino acid permease BAP2): null, homozygous diploid PMID:20675578
- BCS1 (bifunctional AAA family ATPase chaperone/translocase BCS1): null, homozygous diploid PMID:20675578
- BEM1 (phosphatidylinositol-3-phosphate-binding protein BEM1): null, homozygous diploid PMID:20675578
- CBC2 (nuclear cap-binding protein subunit CBC2): null, homozygous diploid PMID:20675578
- CDC73 (Cdc73p): null, homozygous diploid PMID:20675578
- CHS5 (Chs5p): null, homozygous diploid PMID:20675578
- COQ2 (4-hydroxybenzoate octaprenyltransferase): null, homozygous diploid PMID:20675578
- COX17 (copper metallochaperone COX17): null, homozygous diploid PMID:20675578
- COX23 (Cox23p): null, homozygous diploid PMID:20675578
- COX7 (cytochrome c oxidase subunit VII): null, homozygous diploid PMID:20675578
- CTK1 (cyclin-dependent serine/threonine protein kinase CTK1): null, homozygous diploid PMID:20675578
- CYT1 (ubiquinol--cytochrome-c reductase catalytic subunit CYT1): null, homozygous diploid PMID:20675578
- DAL81 (Dal81p): null, homozygous diploid PMID:20675578
- DNM1 (dynamin-related GTPase DNM1): null, homozygous diploid PMID:20675578
- EAF1 (Eaf1p): null, homozygous diploid PMID:20675578
- EMI1 (Emi1p): null, homozygous diploid PMID:20675578
- GAS1 (1,3-beta-glucanosyltransferase GAS1): null, homozygous diploid PMID:20675578
- IDH2 (isocitrate dehydrogenase (NAD(+)) IDH2): null, homozygous diploid PMID:20675578
- INO2 (Ino2p): null, homozygous diploid PMID:20675578
- INO4 (Ino4p): null, homozygous diploid PMID:20675578
- IRC3 (double-stranded DNA-dependent ATPase): null, homozygous diploid PMID:20675578
- LSM7 (Sm-like protein LSM7): null, homozygous diploid PMID:20675578
- MCK1 (serine/threonine/tyrosine protein kinase MCK1): null, homozygous diploid PMID:20675578
- MDM10 (Mdm10p): null, homozygous diploid PMID:20675578
- MDM12 (ERMES complex subunit MDM12): null, homozygous diploid PMID:20675578
- MDM31 (Mdm31p): null, homozygous diploid PMID:20675578
- MDM34 (ERMES complex subunit MDM34): null, homozygous diploid PMID:20675578
- MDM35 (Mdm35p): null, homozygous diploid PMID:20675578
- MET1 (uroporphyrinogen-III C-methyltransferase): null, homozygous diploid PMID:20675578
- MET10 (sulfite reductase subunit alpha): null, homozygous diploid PMID:20675578
- MET13 (methylenetetrahydrofolate reductase (NAD(P)H) MET13): null, homozygous diploid PMID:20675578
- MET14 (adenylyl-sulfate kinase): null, homozygous diploid PMID:20675578
- MET16 (phosphoadenylyl-sulfate reductase (thioredoxin)): null, homozygous diploid PMID:20675578
- MET22 (3'(2'),5'-bisphosphate nucleotidase): null, homozygous diploid PMID:20675578
- MET28 (Met28p): null, homozygous diploid PMID:20675578
- MET3 (sulfate adenylyltransferase): null, homozygous diploid PMID:20675578
- MET5 (sulfite reductase (NADPH) subunit beta): null, homozygous diploid PMID:20675578
- MET8 (bifunctional precorrin-2 dehydrogenase/sirohydrochlorin ferrochelatase MET8): null, homozygous diploid PMID:20675578
- MMM1 (ERMES complex subunit MMM1): null, homozygous diploid PMID:20675578
- MNN10 (alpha-1,6-mannosyltransferase): null, homozygous diploid PMID:20675578
- MON2 (Mon2p): null, homozygous diploid PMID:20675578
- NOP6 (Nop6p): null, homozygous diploid PMID:20675578
- PAP2 (non-canonical poly(A) polymerase PAP2): null, homozygous diploid PMID:20675578
- PSY1 (Dubious open reading frame; unlikely to encode a functional protein, based on available experimental and comparative sequence data; not conserved in closely related Saccharomyces species; 69% of ORF overlaps the uncharacterized ORF YKL075C): null, homozygous diploid PMID:20675578
- QCR9 (ubiquinol--cytochrome-c reductase subunit 9): null, homozygous diploid PMID:20675578
- RCY1 (Rcy1p): null, homozygous diploid PMID:20675578
- RPO41 (DNA-directed RNA polymerase): null, homozygous diploid PMID:20675578
- RPS30B (40S ribosomal protein eS30 RPS30B): null, homozygous diploid PMID:20675578
- RTC1 (Rtc1p): null, homozygous diploid PMID:20675578
- RTC6 (mitochondrial 54S ribosomal protein bL36m RTC6): null, homozygous diploid PMID:20675578
- RTG2 (Rtg2p): null, homozygous diploid PMID:20675578
- SAC3 (Sac3p): null, homozygous diploid PMID:20675578
- SHE4 (She4p): null, homozygous diploid PMID:20675578
- SKN7 (kinase-regulated stress-responsive transcription factor SKN7): null, homozygous diploid PMID:20675578
- SNF5 (Snf5p): null, homozygous diploid PMID:20675578
- SNF6 (Snf6p): null, homozygous diploid PMID:20675578
- SPF1 (ion-transporting P-type ATPase SPF1): null, homozygous diploid PMID:20675578
- SPT3 (transcriptional regulator SPT3): null, homozygous diploid PMID:20675578
- STP1 (Stp1p): null, homozygous diploid PMID:20675578
- SWA2 (auxilin-like protein SWA2): null, homozygous diploid PMID:20675578
- SWR1 (chromatin-remodeling protein SWR1): null, homozygous diploid PMID:20675578
- THR1 (homoserine kinase): null, homozygous diploid PMID:20675578
- THR4 (threonine synthase THR4): null, homozygous diploid PMID:20675578
- TPS2 (trehalose-phosphatase TPS2): null, homozygous diploid PMID:20675578
- UBP15 (ubiquitin-specific protease UBP15): null, homozygous diploid PMID:20675578
- UME6 (DNA-binding transcriptional regulator UME6): null, homozygous diploid PMID:20675578
- URE2 (glutathione peroxidase): null, homozygous diploid PMID:20675578
- YGL218W: null, homozygous diploid PMID:20675578
- YJL120W: null, homozygous diploid PMID:20675578
- YJL175W: null, homozygous diploid PMID:20675578
- YME1 (i-AAA protease YME1): null, homozygous diploid PMID:20675578
- YNL296W: null, homozygous diploid PMID:20675578
- YOR008C-A (uncharacterized protein): null, homozygous diploid PMID:20675578

Phenotype: chemical compound accumulation: decreased (potassium tellurite | tellurium atom)
Parent terms: is a chemical compound accumulation: decreased
